Organism: Homo sapiens
Source: DISEASES (Jensen lab), knowledge channel; confidence from 1 to 5

Genes annotated directly (2):
- CDH1 (cadherin 1): confidence 5, MedlinePlus
- CTNNA1 (catenin alpha 1): confidence 5, MedlinePlus

Term: ICD10:C16
